# chaperone-mediated autophagy translocation complex

Organism: Homo sapiens
Source: Gene Ontology annotations
Aspect: cellular component
Evidence codes: IMP mutant phenotype

A lysosomal membrane protein complex that enables the translocation of a target protein across the lysosomal membrane as part of chaperone-mediated autophagy.

Genes annotated directly (1):
- LAMP2 (lysosome associated membrane protein 2): part of, IMP PMID:8662539

Identifier: GO:0061742
Synonyms: CMA translocation complex
Parent terms: is a membrane protein complex; part of lysosomal membrane
